milrinone
Homo sapiens, DrugCentral

Targets (7):
- PDE4B (phosphodiesterase 4B): pIC50 5.22; enzyme
- PDE5A (phosphodiesterase 5A): pIC50 6.13; enzyme
- PDE4D (phosphodiesterase 4D): pIC50 5.22; enzyme
- PDE3B (phosphodiesterase 3B): pIC50 6.55; enzyme
- PDE4A (phosphodiesterase 4A): pIC50 5.22; enzyme
- PDE3A (phosphodiesterase 3A): inhibitor; mechanism of action; pIC50 6.36; enzyme
- PDE4C (phosphodiesterase 4C): pIC50 5.22; enzyme
